Organism: Homo sapiens
Source: ChEA3 tissue library, brain
Content: genes co-expressed with the factor in samples of this tissue

Co-expressed genes (300):
C21orf140, KRTAP11-1, UMODL1, DSCR8, VDAC2P1, DSTNP1, LIPI, SAMSN1, POLR2CP1, ITSN1, GAPDHP16, LLPHP2, AP000295.9, METTL21AP1, AF121897.4, CH507-9B2.4, UBASH3A, CH507-9B2.1, CBR3, RPL18AP2, TMPRSS2, AF165138.7, KRTAP8-2P, KRTAP8-1, RPS26P5,
RNGTTP1, KRTAP6-1, SON, FBXW11P1, TMEM97P1, AP000322.53, CH507-396I9.3, RPL12P9, RBPMSLP, ERG, RBM11, DNMT3L, MRPL51P2, SSR4P1, ABCG1, RP11-718M20.5, DYRK1A, KRTAP19-8, RPS26P4, ZNF299P, SLC5A3, PDXK, HMGN1P2, TRAPPC10, DSCR4,
KRTAP7-1, TIMM9P2, AP001425.14, CLDN8, BACH1, CH507-152C13.3, MAP3K7CL, FDX1P2, SMIM11, NCAM2, KCNE2, PWP2, KRTAP20-1, MORC3, EVA1C, MX2, TPT1P1, ITGB2, PRM1, RP11-2H8.3, PRM2, NEK4P1, SPATA20P1, PCBP3, IFNAR1,
KRTAP20-3, ICOSLG, DPRXP5, AP000275.64, KRTAP20-4, RPS9P1, TMPRSS3, DNAJC28, FTCD, TPTE, TSPEAR, RPL37P3, RIPK4, TCP10L, ABCC13, H2BC1, B3GALT5, RNF6P1, DIP2A, KCNE1, AIRE, SNRPGP13, KRTAP20-2, DOP1B, PRDM15,
KRTAP19-6, TRPM2, PCBP2P1, SLC6A19, SLC6A6P1, RAD23BP3, AP000563.2, SIM2, KRTAP8-3P, ERLEC1P1, IL10RB, USP25, ETS2, RPSAP64, SLC37A1, C2CD2, RBMX2P1, DEFB124, RUNX1, H2AC1, AC004022.8, VPS26C, SH3BGR, ZBTB21, HLCS,
IFNAR2, RIMKLBP1, ADAMTS5, BX072566.1, USF1P1, KRTAP22-2, AL354822.1, IGSF5, DSCAM, RPL39P40, SYNJ1, LCA5L, TCP10L2, SPATC1L, HUNK, SNX19P3, ATP5MFP1, CYCSP42, FAM3B, CH507-9B2.9, AGPAT3, AP000705.6, BRWD1, RP11-153M7.3, ACTL9,
RPL37P4, CLDN14, PPP1R2P2, CLIC6, RWDD2B, CLDN17, NRIP1, URB1, TMEM236, BP-21201H5.1, SETD4, PIGP, EXOSC3P1, CRYAA, PRMT2, KLRK1, CTCFL, KRTAP22-1, GRIK1, LTN1, CH507-9B2.3, IFNGR2, DYNAP, PGBD4, RP11-529P9.1,
LRRC3, IRGC, AP000457.2, TEKT4, MTCYBP21, SIK1, H2AZP1, ADARB1, RRP1, WDR4, CNOT9, C21orf91, GATD3, HEMK2, TRIM38, RDH16, SNRPGP4, PTGIR, PRRG4, HSF2BP, TMEM50B, CCL28, CH507-9B2.5, KLRD1, GET1,
BACE2, C21orf58, EFCAB3, PAXBP1, TNFRSF9, CA5A, USP16, SAG, MEFV, GALR1, NSRP1, SMIM11B, TCAF2, JAM2, AKR1B15, GOLGA2P11, GGT6, FBXO48, TCF23, PDE6A, TEKT4P2, RSPH1, NDUFV3, UGT2A1, ERVFRD-1,
AP000949.1, ATP6V0D2, RP1-76C18.1, MEIOC, CHAF1B, SACK1F, CCNB3P1, AC156455.2, GABPA, TUBA3C, IKZF3, PDE9A, TECRL, ACSM2A, SPATA6L, PKD1L2, RP5-877J2.1, DONSON, KCNK6, FCAR, NDE1P2, PTPN7, SHISAL2A, YBEY, CA5B,
CABP4, ADH4, POTEC, RP1-296G17.3, UGT1A9, PRKG1, KIR3DX1, ZNF333, ANKRD20A3P, GADL1, COLEC11, ANKLE1, RP11-386I23.1, MRPL39, TPH2, RP11-307A17.2, NIBAN3, LDHAL6CP, ATP8B3, SBSPON, NCSTNP1, RP11-484L7.2, GJC3, PRDM14, F2RL3,
CYP1A2, AC131263.1, LOC102723475, USHBP1, ZNF665, HCAR1, SLFN12L, PLIN5, ZC3H11D, C5AR2, HNRNPA1P54, ACTG1P9, SH2D3A, RPS5P2, CASP14, CKS2, SLIRP-OT1, UBE2G2, PARP15, EYS, RNF125, AC144530.1, RRP1B, ACSM2B, RBM28

Transcription factor: PKNOX1 (PBX/knotted 1 homeobox 1)
